Disease: lens subluxation
Species: Caenorhabditis elegans
Database: Alliance of Genome Resources disease annotations
Description: Incomplete rupture of the zonule with the displaced lens remaining behind the pupil. In dislocation, or complete rupture, the lens is displaced forward into the anterior chamber or backward into the vitreous body. When congenital, this condition is known as ECTOPIA LENTIS.
Identifier: DOID:11364
Synonyms: lens dislocation; Lens Dislocation and Subluxation; Lens Dislocations; lens subluxations; subluxation of lens
Parent terms: is a lens disease
Child terms with annotated genes: Ectopia Lentis (2)
Evidence codes: IEA electronic annotation

Associated genes (2):
- mua-3 (Transmembrane cell adhesion receptor mua-3): implicated via orthology, IEA based on FBN1 (Hsa)
- K09A9.6 (Aspartyl/asparaginy/proline hydroxylase domain-containing protein): implicated via orthology, IEA based on ASPH (Hsa)

Further genes annotated to more specific terms (1):
unc-52
